Disease: Coxa Valga
Species: Rattus norvegicus
Database: Rat Genome Database disease ontology annotations
Description: Hip deformity in which the angle between the femoral neck and its shaft is increased. It may be congenital, acquired, or developmental.
Identifier: DOID:9003703
Synonyms: Acquired Coxa Valga; acquired coxa valgas; Acquired Coxa Valgus; Congenital Coxa Valga; Congenital Coxa Valgas; Congenital Coxa Valgus
Parent terms: is a bone disease; is a Bone Retroversion
Evidence codes: ISO sequence orthology

Genes annotated directly (17):
- Afg2a (AAA ATPase AFG2A): ISO from ClinVar PMID:25741868
- Ahcy (adenosylhomocysteinase): ISO from ClinVar PMID:25741868
- Atp7a (ATPase copper transporting alpha): ISO from ClinVar PMID:18414213
- Cacna1c (calcium voltage-gated channel subunit alpha1 C): ISO from ClinVar PMID:25741868
- Ext1 (exostosin glycosyltransferase 1): ISO from ClinVar PMID:25741868
- Fancb (FA complementation group B): ISO from ClinVar PMID:25741868
- Fars2 (phenylalanyl-tRNA synthetase 2, mitochondrial): ISO from ClinVar PMID:25741868
- Fn1 (fibronectin 1): ISO from ClinVar PMID:25741868
- Iars2 (isoleucyl-tRNA synthetase 2, mitochondrial): ISO from ClinVar PMID:25741868
- Kcnq3 (potassium voltage-gated channel subfamily Q member 3): ISO from ClinVar PMID:28492532
- Morc2 (MORC family CW-type zinc finger 2): ISO from ClinVar PMID:25741868
- Nexmif (neurite extension and migration factor): ISO from ClinVar PMID:28492532
- Pex6 (peroxisomal biogenesis factor 6): ISO from ClinVar PMID:15542397
- Pura (purine rich element binding protein A): ISO from ClinVar PMID:25741868
- Setd5 (SET domain containing 5): ISO from ClinVar PMID:25741868
- Tcf4 (transcription factor 4): ISO from ClinVar PMID:16199547
- Zdhhc9 (zDHHC palmitoyltransferase 9): ISO from ClinVar
